# ZNF619 (zinc finger protein 619)

Organism: Homo sapiens
Source: ChEA3 tissue library, hematopoietic
Content: genes co-expressed with the factor in samples of this tissue

Co-expressed genes (300):
CHST6, ASGR1, GGT6, MAS1, PROM2, TLCD2, LGI1, NPFFR1, CTRC, DNAL1, FBXO27, MYH7B, TSLIG3C, ZNF483, CHST5, TFAP4, SSTR2, SLC29A4, TCF23, ZNF382, TACC2, PDE4C, P2RX5-TAX1BP3, DRAXIN, FUT2,
MOGAT3, ALG14, HAMP, RSPH10B2, PRKN, HMGB1P39, SLC51A, SLC7A14, VSTM4, KIAA1210, TRIM72, RP1-34L19.1, ZNF419, TSPAN10, MTHFD2P1, CACNA1A, OPA3, MLPH, POU2F3, PLPP2, RP11-484L7.1, GLB1L3, RSPH10B, TMEM130, ADAM29,
DACT3, ANKS4B, PCDHB1, MARVELD3, WTIP, SLC47A1, FER1L4, CFAP74, IFT22, EID2B, FBXL8, CNDP1, PLA2G4C, SLC28A2, FRMPD1, CCR4, C2orf92, PIGR, SLC1A6, Z97634.3, SLC16A10, ZNF674, CA5A, YWHAQP5, MOCS3,
PRSS27, CCDC198, USHBP1, SNX15, CAMK2B, TYRO3, SVOP, PLXDC1, RP1-296G17.3, TIPE3, BCDIN3D, DENND2C, MEIOC, RP11-354K4.1, RP11-15G8.1, SPATA17, ZNF843, IQANK1, PKD2L2, HAP1, UBTFL11, HMGN1P14, TRIM16L, RP11-628J14.1, EML1,
INSYN1, GPLD1, TRIML2, CDKL5, ZNF345, SLC24A2, CIMIP5, KSR2, RP11-286N22.8, TRIM73, SAMD5, GJC1, SCN3B, HES2, TMEM213, HCAR1, RP5-928E24.4, STMND1, PRR27, C5AR2, RND1, SULT2A1, MIR9-1HG, PRELP, PRR19,
NIPAL1, TMC7, WDR31, PLCD3, CELF4, FRG2, ALDH1L1, CYP27C1, SRFBP1, CEACAM19, SHH, PKD1L2, RP11-58E21.1, FITM2, ARHGEF4, PHYHD1, PPIAL4G, INKA2, LRRC74B, ADAMTS4, KIR3DX1, DENND2A, ZNF969P, MRPS17P1, MOBP,
ESYT3, KCNK3, GHR, AARD, RP11-307A17.2, ARPIN, C1orf167, NANOG, FAM110D, GEMIN6, MDS2, SLC47A2, FLJ42102, PPIL6, ZNF713, AL049794.1, CYP1A2, OPRD1, LUZP2, TMEM120B, ASB18, PCDHA10, RP11-809N15.3, CCDC27, CTD-2521M24.4,
MAST1, CHDH, SYNPO2L, ZNF793, BMPR1A, ONECUT3, GTPBP3, SEC14L6, CA6, SCIN, SLC60A2, MYO15A, AS3MT, CA14, FSD2, RBM22P2, TMEM134, OPRK1, AC002429.5, PSMD10P2, TNNT2, GTF2IP7, FGF8, ST8SIA1, SLC25A45,
RIMS2, ODAPH, GSDMB, TMEM78, GPR155, GALR1, SCRG1, CCDC40, AC073065.3, ZFP14, ITGA1, SPIRE2, RP11-93O17.2, RBFOX3, MGAT4C, ZSCAN10, CATSPERG, NRXN3, ZNF383, PROSER3, LRRC74BNL, DAPK2, SHISA9, AGBL4, DDX25,
DMC1, XKR4, BRIP1, AL354828.1, DNAJC22, AL365202.1, CIBAR1P2, SYP, EMP2, NOVA1, SLC25A16, MOK, CCBE1, HUNK, KCNE4, IYD, GTF2IRD1, AC012454.4, MALL, ZNF556, GANC, NPHP1, LLNLF-187D8.1, CATSPERB, KLC3,
MPLKIP, FBXO48, PGBD4, WFDC8, DISP2, RP11-382D8.5, TNIP3, GCM1, ANKS1B, RP11-44F14.1, HERC2P5, RP13-130D24.1, PGBD5, HERC2P8, METTL21A, CELA2A, PTGIR, CIART, FAM153B, UEVLD, CX3CL1, MARCKSL1P2, CYP3A43, SYNE4, SH2D3A,
ACOXL, SOX13, PCDHGB8P, CPAMD8, LASP1NB, AC005086.3, RP11-153F5.2, AC137527.2, MAPT, CPT1C, AGPAT5P1, PCDHA4, PNLIPRP1, CTB-147N14.7, AC007557.5, AC006335.10, RP11-529J17.5, RP11-17E15.1, IGHVII-62-1, FXYD6P3, RP11-627K11.5, AC005042.1, AC006499.9, AC007322.5, AC008622.1
